Organism: Homo sapiens
Source: Enrichr library lncHUB lncRNA Co-Expression
Set type: genes whose expression correlates most with the named gene across public RNA-seq samples
Resource: https://amp.pharm.mssm.edu/lnchub/

Genes (100):
MSANTD3, ITGA5, LGALS1, GOLGA6L7, ACOD1, TGFB1, SRPX, GSDME, FGF5, TICAM2, CSF3, CSF2, MPP4, GPR84, FOXD1, CDCP1, SPANXN1, CXCR1, TM4SF19, INHBA, ACP7, HAS2, IL1B, SH2B3, LRRC74A,
IL36B, NTSR1, SPHK1, TNFRSF10D, PNLIPRP3, PXN, SPANXN4, STEAP1B, RND3, IL13RA2, ARHGAP22, SRFBP1, NT5E, SMIM3, P4HA2, NPC1, OSM, C10orf55, PGAM4, SIGLEC15, C1orf94, MMP3, ZNF705G, SEMA7A, PLAUR,
BDKRB1, TM4SF19-DYNLT2B, OOSP4B, PGAM1, HS3ST3A1, TMEM158, MSC, PPP1R1A, FOSL1, SERPINE1, VKORC1, SLAMF8, TUBB6, IL11, LOXL2, ADAM18, LIMK1, RRAD, RIN1, ARSI, MMP1, SH3BGRL3, IL31RA, NKX2-6, PANX1,
GLRX, ZP1, PPP1R18, IKBIP, CDH13, PFKFB4, PLIN3, CXCL8, PLOD2, GBE1, GFPT2, OPN1SW, HTR7, TMEM273, STK17A, PKM, LOX, MAGEB18, PLAU, SPANXB1, IL24, SLC15A4, ARSB, CAVIN3, SLC16A3

Gene set: LINC02376
